nucleic acid metabolic process
Homo sapiens, Harmonizome dataset GO Biological Process Annotations 2025

Any cellular metabolic process involving nucleic acids. (Gene Ontology, GO_0090304)

Link: http://amigo.geneontology.org/amigo/term/GO:0090304
Set type: biological process
Association: gene-biological process associations from curated gene annotations
Measurement: association by literature curation

Genes (26):
DNASE1L1 SETMAR RAN TREX2 WDR74 DDX24 DNASE2 DNASE1L3 POLGARF DNASE1L2 ANKLE1 KPNA2 XRN2 WRN TREX1 DXO DNTT ENPP1 PDE12 EXD2 TOPBP1 ATXN2 NT5E RECQL5 RBFOX2
DDX54
